Organism: Pseudomonas aeruginosa PAO1
Source: Gene Ontology annotations
Aspect: biological process
Evidence codes: IBA biological aspect of ancestor

Genes annotated directly (1):
- PA0574 (hypothetical protein): involved in, IBA

GO term: protein adenylylation
The addition of an adenylyl group (adenosine 5'-monophosphate; AMP) to a protein amino acid.
Identifier: GO:0018117
Synonyms: protein adenylation; protein amino acid adenylylation; protein AMPylation
Parent terms: is a protein nucleotidylation
